Organism: Mus musculus
Source: Alliance of Genome Resources curated wild-type expression
Aspect: anatomical structure

Genes expressed here (4):
- Aldh1a2 (aldehyde dehydrogenase family 1, subfamily A2): (TS21, RNA in situ) PMID:9106168
- Esrra (estrogen related receptor, alpha): (TS23, RNA in situ) PMID:9256346
- Fbln1 (fibulin 1): (TS21, RNA in situ) PMID:8850569
- Muc16 (mucin 16): (TS24, RNA in situ) PMID:18637025

Structure: larynx aditus
Identifier: EMAPA:19091
Parent terms: part of larynx
